Vitamin B 12 Deficiency
Homo sapiens, Enrichr library DisGeNET

Set type: genes associated with a disease
Resource: https://www.disgenet.org

Genes (17):
ABCD4 CALR CBLIF CD320 CD40LG CFL1 CUBN FUT2 G6PD HCFC1 MMACHC MTHFR MTR PPBP SLC19A2 TCIM TCN1
